Organism: Rattus norvegicus
Source: Gene Ontology annotations
Aspect: biological process
Evidence codes: IBA biological aspect of ancestor; IEA electronic annotation; ISO sequence orthology

Genes annotated directly (6):
- Rpl19l4 (ribosomal protein L19 like 4): involved in, IBA
- AABR07043347.1: involved in, IEA
- AABR07043115.1: involved in, IEA
- Slx4ip (SLX4 interacting protein): involved in, IEA
- ENSRNOG00000063582: involved in, IBA
- Trex1 (three prime repair exonuclease 1): acts upstream of or within, ISO

Genes annotated directly: involved in, IBA; IEA (16):
- AABR07004232.1
- AABR07011733.1
- AABR07013425.1
- AABR07018132.1
- AABR07018556.1
- AABR07064590.1
- AC132740.1
- ENSRNOG00000062952
- ENSRNOG00000063041
- ENSRNOG00000063117
- ENSRNOG00000063521
- ENSRNOG00000067098
- ENSRNOG00000067427
- ENSRNOG00000068795
- ENSRNOG00000069050
- ENSRNOG00000069224

GO term: retrotransposition
A type of transposition in which a transposable element (transposon) copies and pastes itself into a different genomic location by transcription and convertsion of the transcribed RNA back into DNA through reverse transcription.
Identifier: GO:0032197
Synonyms: Class I transposition; retrotransposon transposition; RNA-mediated transposition; transposition via RNA intermediate; transposition, RNA-mediated
Parent terms: is a transposition
